GO term: phosphatidylinositol trisphosphate phosphatase activity
Species: Canis lupus familiaris
Database: Gene Ontology annotations
Description: Catalysis of the reaction: phosphatidylinositol trisphosphate + H2O = phosphatidylinositol bisphosphate + phosphate.
Identifier: GO:0034594
Parent terms: is a phosphatidylinositol phosphate phosphatase activity
Child terms with annotated genes: phosphatidylinositol-3,4,5-trisphosphate 3-phosphatase activity (3); phosphatidylinositol-3,4,5-trisphosphate 5-phosphatase activity (8)
Aspect: molecular function
Evidence codes: IBA biological aspect of ancestor; IEA electronic annotation

Genes annotated directly (2):
- INPP4A (inositol polyphosphate-4-phosphatase type I A): enables, IBA
- INPP5K (inositol polyphosphate-5-phosphatase K): enables, IEA

Further genes annotated to more specific terms (9):
INPP5D, INPP5E, INPP5J, INPPL1, LOC606856, OCRL, PTEN, PTPRQ, SYNJ2
